Organism: Homo sapiens
Source: Harmonizome dataset Klijn et al., Nat. Biotechnol., 2015 Cell Line Gene CNV Profiles
Set type: cell line
Association: gene-cell line associations by copy number variation of gene across cell lines
Measurement: copy number variation by microarray

High copy number (1638):
TTC21B-AS1, SCN1A, LOC100506124, XIRP2, SCN9A, TTC21B, GRB14, B3GALT1, SCN7A, STK39, GALNT3, CSRNP3, SCN2A, COBLL1, SCN3A, SNORA70F, SLC38A11, PRKG1, CSTF2T, PRKG1-AS1, DKK1, A1CF, ASAH2B, MIR605, POTEJ,
FAR2P3, CFC1, CYP4F30P, GPR148, FAM168B, PLEKHB2, ARHGEF4, RAB6D, AMER3, POTEE, SLC35F5, MSTN, DUSP19, NUP35, PDCD1, RTP5, NEU4, LOC728323, LOC100509490, FLJ38379, LOC285095, LOC100289034, SGO2, AP1S3, SCG2,
AOX1, BACC1, BCL6B, MIR497, MIR195, RNASEK-C17orf49, MIR497HG, RNASEK, KCTD18, ANKRD30BL, GPR39, PTPN18, IMP4, VMA22, MZT2A, CCDC74A, POTEKP, TUBA3D, LOC150776, MIR4784, LOC100507460, LYPD1, LINC01120, LOC401010, POTEI,
FAR2P2, LOC646743, CYP4F62P, CFC1B, PRSS40A, KCNE4, CLASP1, RAB6C, RAB6C-AS1, MZT2B, LOC100653162, LOC389033, TUBA3E, SMPD4, FAR2P1, MED15P9, CCDC74B, LOC440910, POTEF, LINC03124, ALOX12, SPP2, SATB2, WDFY1, NCKAP1,
FRZB, MRPL17, LMO1, LINC01191, GLYATL1, LOC100287413, RNU4ATAC, ACTR3, LOC100499194, RMDN2, DPP10, SATB2-AS1, GLI2, C2orf69, MAIP1, TYW5, LINC00841, NAV2-AS5, NAV2-AS4, PDE11A, CDRT15P3, TFCP2L1, IL31RA, LINC00840, MAPK8,
LINC00619, PCBD1, SGPL1, CDK1, ADAMTS14, TBATA, PRF1, SRGN, OR4D10, OR4D11, OR4D6, OR10A2, OR10A5, OR10A4, OR2AG2, FTCDNL1, OR6A2, OR2AG1, HK1, SPATS2L, HKDC1, OR2D2, DBX1, GVINP1, NIFK-AS1,
MIR933, ATP5MC3, ATF2, COL13A1, GLYATL2, AOX2P, GLYAT, PALD1, CYP1B1-AS1, LINC01101, LOC100507205, STEAP3, TMEM37, DBI, CYP1B1, LOC100506713, LOC441601, SLC8A1-AS1, MS4A4A, SCTR, LRP4-AS1, MS4A6A, DDX50, DDX21, MS4A4E,
LRP4, KIFBP, F2, ZFP91, LPXN, ZFP91-CNTF, CKAP5, NPFFR1, SNORD67, MIR5582, PCDH15, MS4A2, LOC100505940, CNTF, VPS26A, TMEM177, STOX1, DNAJB12, MS4A6E, CFAP221, OR2D3, ZNF215, MIR1246, LOC100507140, EIF4EBP2,
NODAL, SLC6A5, TSN, LRRC20, NIFK, SF3B1, MOB4, HSPE1-MOB4, HSPD1, HSPE1, COQ10B, DPP10-AS1, C2orf76, FAM241B, RALB, ENDOV, NDUFAF8, MIR4730, LOC440040, ANKRD44, TMEM185B, SLC38A10, RFTN2, INHBB, OR4C13,
OR4C12, C1QL2, TEPSIN, PLCL1, MS4A1, ERICH3, TACR2, BAIAP2-DT, LOC100128105, OR4S1, RPTOR, MS4A5, TRIM68, OR52I2, OR52I1, MICU1, CFLAR, TET1, CFLAR-AS1, NDUFB3, SUPV3L1, CCAR1, BOLL, MARS2, SLC16A13,
SNORD98, MIR1254-1, ZNF408, PRMT3, HTATIP2, RPL23AP7, WASH2P, RABL2A, DDX11L2, MIR1302-3, FAM138B, OR5B2, OR5B12, MS4A7, MS4A14, GPR155, OR5B21, DGKZ, MIR4688, MDK, OR4C45, OR4C3, C2orf66, PGAP1, CHRM4,
PBLD, ATOH7, TSPAN15, LGALS13, ST6GALNAC3, ALYREF, ARHGDIA, ANAPC11, NPB, MIR4782, CHMP6, RNF213, DNAJC10, HOXD4, HOXD3, MIR10B, PCYT2, SIRT7, PCGEM1, CREB3L1, NEUROG3, AMBRA1, PPP1R27, GCGR, P4HB,
SLC25A10, MCRIP1, HAGLR, ARHGAP1, MAFG, HOXD9, EVX2, HOXD12, HOXD13, HOXD10, HOXD11, HOXD1, HOXD8, HOXD-AS2, MAFG-AS1, PYCR1, FPGT-TNNI3K, TNNI3K, LINC01116, MRPL12, LOC388942, LOC728819, FOXD4L1, ZNG1B, FNBP4,
CCDC137, NUP160, AIFM2, NPTX1, LOC100294362, SPOCK2, ITGA4, ATG13, TMEFF2, CERKL, CRYZ, LHCGR, TYW3, MIR4437, HARBI1, PPA1, HNRNPH3, UBE2E3, OR4A47, MACROH2A2, SLC25A16, PRXL2A, DNA2, RUFY2, TYSND1,
LHX8, LINC00482, TMEM105, SLC44A5, OR5A2, OR5AN1, OR5A1, MIR3160-1, MIR3160-2, TMEM72, HGS, MIR4740, LOC100507520, LOC100130370, OR4B1, HIBCH, ITPRID2, BMAL1, PTPRJ, ARL16, SH2D4B, OR4X2, OR4X1, CHN1, NPLOC4,
OR51E1, CTNNA3, PSMA1, SP9, CIRSR, CARD14, OR5B3, SCRN3, MAP3K20, MS4A3, OR51D1, LNPK, OXLD1, PLEKHH2, SLC26A11, MIR4676, PDE6G, NCKAP5, DYNC2LI1, TSPAN14, SGSH, MAP3K20-AS1, H3P6, COPB1, CHRNA1,
WIPF1, MYADML2, BAIAP2, DNAH17, LOC100130100, SGMS1, LOC100128905, OIT3, MIR548F1, EPB41L5, NEUROD1, SP3, ASCC1, HSPB3, PTPN4, SAR1A, PARVA, TTC17, API5, SPON1, MIR3924, AKAP19, MCU, MFSD6, NEMP2,
LRRIQ3, FPGT, FAAP100, BTBD10, TEAD1, INPP1, FSCN2, CALCA, MIR3161, PPP1R1C, FAM133CP, FOLH1, RRAS2, MTX2, CCDC40, FAR1, LOC646813, LINC01305, DDIT4, LOC100130171, NUDT13, P4HA1, LOC100130698, BAHCC1, MAT1A,
ANAPC16, GAA, MIR1268B, MIR4316, CALCB, OR51E2, HNRNPA3, MIR4444-1, NFE2L2, ZNF280A, EIF4A3, MYPN, SNORD45A, RABGGTB, SNORD45C, SNORD45B, DCXR, LRRC45, RAC3, ASPSCR1, NOTUM, STRA13, RFNG, GPS1, DUS1L,
USP47, MIR3128, TSPAN10, ACADM, NABP1, LINC01140, CDCA7, DYDC2, CEP131, MTRNR2L5, DYDC1, CANT1, PLA2G12B, LGALS3BP, LOC100288974, RBM45, MBL1P, SFTPD, HS2ST1, SELENOF, DNAJC12, C1QTNF1, C1QTNF1-AS1, ACTG1, LINC00857,
FLJ45079, ENGASE, STAT1, CAVIN2, ESCO1, SNRPD1, ABHD3, MIR320C1, STAT4, TMEM254-AS1, HNRNPKP3, CYP2R1, PDE3B, TRIM51G, CYTH1, MYO1B, USP36, UBE2D1, TFAM, NAB1, TBC1D16, CBX2, ANXA11, CBX8, AP3M1,
PTH, BICC1, PGS1, CBX4, PDE1A, ANXA2P3, SBF2-AS1, FAM13C, TIMP2, LRRTM3, IPMK, TMEM254, OLA1, SLC37A2, MRPS16, DNAJC9-AS1, DNAJC9, ENPP7, RASSF10, FAM149B1, ECD, LOC100130691, LINC00958, MOCS2, LOC257396,
ABCA4, HERC4, MIR129-2, MIR670HG, SLC16A9, LRIG2, TRIM49B, ZNF280B, LOC642361, METTL15, BEND3P3, GLS, VCL, SIRT1, SEPTIN9, CABLES1, HEPACAM, CEP295NL, LRMDA, PLAC9, ROBO3, ROBO4, ANK3, HEPN1, SH3GLB1,
CISD1, NRBF2, MSH4, CDK3, MIR606, ADK, MRLN, TMEM218, TEN1-CDK3, TRIM64C, TEN1, EVPL, ZNF503-AS2, GATA6-AS1, GATA6, ITGA2, ZNF503, CFAP70, PPP3CB, ANXA7, MSS51, LMTK1, IFT70A, AGPS, MIR670,
USP54, LOC100507494, IFT70B, PVALEF, ASB17, LOC100132174, ITGA1, SRP68, SLC16A1, AKR7A2P1, SLC16A1-AS1, CD7, SECTM1, PELO, MIR1250, LOC643441, LINC00844, CSNK1D, TBX2, TBX4, LINC02875, LINC00856, MIR1-2, MIR133A1, POLR3A,
MIB1, RPS24, MIR338, MIR657, MIR3065, DNAJB4, EXOC7, GALR2, ZACN, DLG5, DLG5-AS1, LINC01553, JMJD1C, KCNMA1, FBF1, MRPL38, TRPM8, FUBP1, JMJD1C-AS1, MIR1296, DKK3, LOC100132240, ZCCHC24, PPIF, LOC100131132,
FST, IFTAP, LOC283194, DUSP29, FLJ31662, EIF5AL1, LOC729815, SFTPA2, SFTPA1, SLC44A3, ZWINT, LMO4, ARID5B, ODF2L, RNF157-AS1, PHYHIPL, FOXJ1, RHOBTB1, NUTF2P4, WBP2, TRIM47, TAFA3, IFI44L, LINC01364, ACOX1,
CNN3, CLCA3P, PPM1J, RHOC, MOV10, UNC13D, WNT2B, TBC1D3P2, RBM15, TMEM26, SLC16A4, ZNF365, SYNPO2L, CCDC6, MIR3186, PTGFR, EVI5, TNRC6C, MYOZ1, MIR4256, CTTNBP2NL, MIR4739, LINC02078, FASN, LPAR3,
NRGN, VSIG2, CHCHD1, ZSWIM8, LINC00845, ESAM, MSANTD2, LOC100130428, LOC100507283, PLAU, C10orf55, GFI1, KCNA3, SNORD21, ZSWIM8-AS1, NDST2, CAMK2G, RPL5, TRIM65, DUSP13B, LAMTOR5, LOC100129046, PROK1, MIR378G, EGR2,
BTBD8, RPAP2, CTAGE1, GLMN, C1orf146, PIGK, LOC100507351, RWDD3, ZNF503-AS1, KAT6B, LOC440600, MIR760, GNG5, RPF1, ADO, CCN1, BRDT, EPHX4, BCAR3, SNORD14E, SNORD14D, SNORD14C, HSPA8, INTS2, TMC6,
CLCA2, KCNJ5-AS1, KCNJ5, VDAC2, COMTD1, CLCA1, RNF157, TLCD4-RWDD3, SEC14L1, CCDC57, MCOLN2, MCOLN3, SENCR, CDC14A, LOC729970, ST7L, UNK, INKA2, GRAMD1B, SNORA66, ALG14, AK5, MED13, PRR5L, WDR77,
OVGP1, C1orf162, ATP5PB, CAPZA1, CLCA4, MGC27382, CLMP, ADORA3, INKA2-AS1, DDX20, ZNF202, CABCOCO1, PGBP, SEC24C, POFUT4, GLUD1P3, AGAP5, BMS1P4, FLI1, REEP3, NEXN-AS1, NEXN, DIPK1A, TLCD4, GIPC2,
KCNA10, ADGRL4, COL11A1, CYMP, RTKN2, SLC16A3, RAG1, DNTTIP2, KIF18A, LOC100506257, KCNC4, RAG2, SAMD8, DNASE2B, LOC643355, MIGA1, MIR610, SCN3B, KCNA2, DBT, SIAE, NACA2, RTCA-AS1, IFI44, LRRC39,
LOC100129138, TGFBR3, GALK1, SPA17, ABCD3, FYRD1, CCDC15, LOC341056, LOC100286925, TOP3B, AANAT, RHBDF2, SAMD13, MIR4493, PPM1F, UBE2O, SPHK1, RAP1A, HSP90B3P, ST6GALNAC5, ETS1, LOC100128242, OR6M1, PRKACB, UOX,
MIR4738, H3-3B, ADGRL2, GPR61, KCNJ1, MYO18B, SYPL2, BRIP1, CYB561D1, ATXN7L2, PSMA5, SORT1, TRMT13, MYBPHL, DDAH1, SLC6A17, GCLM, TRAF6, FRMPD2, PANX3, BSX, RNPC3, GPR88, MIR553, CDC7,
KCND3, DNAI3, MIR4423, TP53AIP1, SSX2IP, SASS6, LGR4, OR4D5, OR6T1, OR8D4, PLPPR5, OR6X1, LOC149351, PRAMENP, PSRC1, SPATA1, RTCA, LOC646626, C1orf52, CHI3L2, SNORD1A, SNORD1B, SNHG16, ST6GALNAC2, CTBS,
SNX7, AMIGO1, ZNHIT6, BCL10, TTLL7, SLC71A1, LRIF1, F3, BDNF, TMEM225, LINC01160, SLC35A3, MXRA7, MIR636, SRSF2, ZZZ3, MFSD11, JMJD6, METTL23, SNORD1C, PRCD, ZNF644, VWA5A, CIMAP3, SOCS3,
USP33, PTBP2, CRTAM, CCDC34, ZNF93, TMC8, ARHGAP29, COL24A1, DPYD, GTF2B, KYAT3, RBMXL1, HFM1, BARHL2, MICAL2, PKN2, ST6GALNAC1, LOC100129620, SYNGR2, AFMID, BIRC5, SYDE2, PRPSAP1, DENND2D, TK1,
IL40, LINC01555, SLC35D4, BARX2, MIR100HG, MGAT5B, BLID, MIR125B1, CELSR2, CEPT1, DRAM2, GEMIN8P4, OR10S1, ZNF326, UBALD2, CHIA, CHIAP2, MTF2, MIR137, MIR2682, LOC100507165, CD53, FRMD6-AS2, COMMD9, LRRC8C-DT,
QRICH2, CYGB, LOC100131564, LINC01349, VCAM1, DR1, ELAPOR1, GNAI3, TMED5, LRRC8D, BMS1P20, CFAP276, EFCAB3, SBF2, AGBL2, JHY, MIR4741, CCDC18, ANO3, LIN7C, AMPD2, MIR100, MIRLET7A2, GSTM4, GNAT2,
MIR197, FRRS1, GSTM2, PLPPR4, LRRC8B, FNBP1L, UBL4B, STRIP1, LOC730081, TMEM235, FIBIN, ALX3, CSF1, MIR137HG, AHCYL1, OR10G4, OR10G9, OR10G8, MUC15, PALMD, OR8B12, SLC5A12, LRRC8C, EXTL2, RN7SL1,
RPS29, SLC35G4, RBBP8, SLC30A7, GBP3, OR8A1, OR10G7, MIR548Y, BDNF-AS, PRMT6, GSTM1, ARHGAP32, VPREB1, GSTM5, GBP1P1, GBP6, FRMD6-AS1, FRMD6, BBOX1, DPH5, SARS1, NEMF, SNHG20, SCARNA16, KLHDC2,
RN7SL2, ARF6, DPYD-AS1, AGL, S1PR1, SLC52A3, GBP7, GBP4, LOC729987, SCARNA2, HENMT1, OLFM3, GBP5, TMEM167B, LINC00648, EEIG2, PNN, POLE2, EPS8L3, GSTM3, DNAJA1P5, KLHDC1, POGLUT3, PRPF38B, GBP2,
ELMOD2, UCP1, VAPA, ZMIZ1-AS1, GBP1, MGAT4D, LRR1, TRAPPC6B, DNAAF2, MGAT2, EXPH5, RPL36AL, THADA, SIRPB1, CLGN, FAM110A, FNDC7, TBC1D9, SCOC, NOCT, ELF2, NBPF4, LOC400768, NTM, MPPE1,
NBPF6, MAPK1, TXNDC2, SIRPB2, TUBB6, GEMIN2, SIRPD, MIA2, NTNG1, C11orf65, SLC25A24, SETD7, NAA15, MAML3, NDUFC1, NSFL1C, GACAT2, TGM3, DEFB132, RAB33B, LOC100288846, SCOC-AS1, AKNAD1, VAV3-AS1, SYT6,
SERPINH1, SSTR1, LINC02089, ALKBH8, MGARP, SEC23A, SRSF8, AMY2B, TAF13, SDCBP2, STXBP3, MTCL1, VAV3, TEX19, MGST2, NELL1, LOC643923, FKBP1A-SDCBP2, DDX10, ARAP1, IL6ST, LINC00639, SPATA42, GPSM2, CLCC1,
MNX1-AS1, MNX1, MAP6, FOXA1, PROKR2, ARAP1-AS2, SDCBP2-AS1, LOC644277, AMOTL1, PTCSC3, CLEC14A, RDX, SKCG-1, CWF19L2, WDR47, BCAS3, LOC100132078, SLCO2B1, NOM1, DHX40, NDUFV2, CLTC-IT1, ANKRD12, DCHS1, SMCO4,
PRAME, SLC8A1, PDE2A, ZC3H12C, MIR139, ASAH2, CLTC, KDM4E, ACTG1P4, FKBP1A, LIAT1, MARCHF10, TTC6, DEFB129, MRC2, MIR4491, POU2AF1, MED15, KDM4D, CWC15, PTRH2, MIR4729, POU2AF3, AGAP1, TWSG1,
POU2AF2, GDPD5, MIR663B, COLCA1, MIR4693, RALGAPA1, DEFB126, ARRB1, USP40, BRMS1L, MIR326, GTF3C3, YES1, ANGPT4, VMP1, DEFB128, SH3BP4, CHCT1, LOC100506882, APPBP2, CSTPP1, DLGAP1-AS5, DEFB127, RBFOX3, PPM1D,
MIR21, DGKD, LINC00470, ELAC2, RPH3AL, CUL3, TRPV3, ADCYAP1, UBASH3B, KRTAP5-11, WFDC21P, GUCY1A2, TRPV1, LOC100506388, LOC652119, DUX1, INSM2, USP32, MYOM1, TMEM191A, LOC653653, ARHGAP42, CA4, SCARNA20, HEATR6,
UGT1A8, DOCK10, ASB18, GBX2, DYNC2H1, MIR4737, UGT1A10, MIR633, ACKR3, DRC11, SHPK, RAB12, FRG2B, TMEM273, KRTAP5-8, KRTAP5-9, KRTAP5-10, PVALB, UGT1A9, PGR, AGAP1-IT1, UGT1A7, UGT1A6, LOC100128568, RPS3,
RASSF4, SNORD15A, TST, KLHL35, MLLT1, SNORD15B, MPST, ZRANB3, TUBD1, METTL2A, TANC2, MIR4439, UGT1A5, MYL12A, DCUN1D5, IFT27, CACNG2, HYCC2, ENOSF1, FAM170B-AS1, FAM170B, TUBB4A, TBC1D3P1-DHX40P1, R3HDM1, UGT1A3,
TLK2, RANBP3, ARHGAP22, UGT1A4, DENND1C, NCF4, DNAJB3P, VSTM4, NAGA, PHETA2, SMDT1, NDUFA6, ABCG5, ARL4C, RFX2, C22orf46P, POM121L4P, CIMIP4, AGAP4, FAM201B, NDUFA6-DT, MIR4294, SLC25A23, CRB3, EPHA4,
MIR4691, NDUFS8, ALDH3B1, LOC729770, RPS6KB1, LOC100134240, ITGB4, CTNS, ASPA, UGT1A1, TMPRSS6, MIR128-1, CCDC83, SEPTIN3, P2RX5, LOC100286922, RNU6-16P, KCTD17, MEI1, WASHC2C, LOC100506562, SNU13, ACER1, RAB3GAP1, IGKV1OR10-1,
IL2RB, MIR3940, KHSRP, SLC25A41, FAM124B, GTF2F1, LOC390877, UNC93B1, LL22NC01-81G9.3, MROH2A, MIR1269B, WBP2NL, TSKU, SH2D3A, LCT, LOC100507600, MCM6, LOC100130856, P2RX5-TAX1BP3, CSF2RB, UBXN4, PSPN, DARS1, ALKBH7, SREBF2,
RNFT1, KDM4B, CLPP, EIF3L, MIR659, SMIM45, MIR658, TSPAN4, SHISA8, CENPM, TNFRSF13C, MIR378I, MIR33A, ANKRD54, EMC6, TAX1BP3, POLR2L, TOLLIP, CAPS, TOLLIP-DT, PSMD6, PSMD6-AS2, PARG, CCDC134, DEFB125,
XRCC6, CHID1, LOC100131262, AGAP7P, CYP2D6, FUT5, MUC5B, MRPL44, SEZ6L, MIR4766, CYP2D7, SLC25A17, MUC6, TRIP10, RAB31, LOC100506368, ACSBG2, WDFY4, MAP3K19, HJURP, MICALL1, GALR3, GPR108, ZNF285CP, ZFAND4,
MSL3B, TNFSF9, AP2A2, ENTHD1, MGAT5, ST13, XPNPEP3, CAMKK1, TMEM163, LOC93463, SMCHD1, NFKBIA, PARGP1, MPND, DNAJB7, ME3, NDUFA11, CD151, GCAT, SAFB2, SH3GL1, DESI1, TRIOBP, FUT6, FZD4,
H1-0, VAV1, C1QTNF6, MMP13, DOC2B, LOC100506371, TTC28, LRRFIP1, POLR2F, C22orf23, SOX10, C3, C10orf71-AS1, TMEM45B, PTPRS, GLUD1P2, SHLD2P1, TINCR, UBE2F, VMAC, DUS3L, HASPIN, SGPP2, SPRN, FUT3,
SAFB, CHAF1A, MIR4746, UBXN6, AZFP, PRICKLE2-AS1, MOB2, C10orf71, LINC00994, NRTN, XAB2, PCP2, PET100, COPS8, PRR22, NOL12, LGALS1, MIR4534, METTL4, CATSPERD, STXBP2, OGDHL, MIR1281, CDH23, RBX1,
CRACR2B, LOC440934, MMP20, MUC2, PDXP, CDC42EP1, CCDC140, LGALS2, CCNT2-AS1, SSTR3, MICOS13, HSD11B1L, LOC100653137, RPL36, MTG1, RPLP2, SNORA52, PNPLA2, RAMP1, OSBPL6, PIDD1, LONP1, MLPH, LOC100130899, SERPINE2,
KCNA4, SLC29A3, MMP12, MMP3, EP300, ITGAE, LOC100506518, LOC171391, CD81, CEND1, SLC25A22, ZNRF4, CCNT2, RAC2, TSSC4, NDC80, LRRC18, CARD10, CSDC2, MFNG, CBY1, CAPN5, PMM1, BRSK2, OMP,
ACMSD, RNU6-46P, TNFSF14, MMP27, MMP8, MIR3199-1, MIR3199-2, FAM227A, GYPC, SACK1F, ELFN2, GRAP2, PAX3, SUN2, SNORD43, RPL3, SNORD83A, SNORD83B, SNORD139, PRICKLE2-AS2, GTPBP1, RETN, GGA1, SH3BP1, MMP10,
WTAPP1, TOMM22, JOSD1, CXCR4, TTC28-AS1, CAMSAP3, MMP1, MIR5590, CCDC138, MOGAT1, TRAPPC5, PITPNB, FCER2, TMEM72-AS1, MIR3200, CTXN1, MAP2K7, SNAPC2, TUG1, GRM5-AS1, LOC100130539, TIMM44, CBX3P2, DPP9-AS1, NRG3,
TRPM5, FAM86C2P, FAM181B, DMC1, GATD1, DNAL4, MCEMP1, AFG3L2, BAIAP2L2, OSBP2, SPRNP1, MORC2, DUSP18, CDON, RBM44, MCHR1, B3GNT6, COL6A3, MIR3944, ECHS1, CD70, HDGFL2, PAOX, CTSD, SYNGR1,
TIMM23B, ARHGEF18, KDELR3, FUOM, PRAP1, FARSB, AGAP6, RANBP2, LRRC8E, CCDC81, GREB1L, VSIR, UNC5B

Gene list: NCI-H1915
Human non-small cell lung cancer cell line. (BRENDA Tissue and Enzyme Source Ontology, BTO_0004426)
